Hydrobates pelagicus: curated Gene Ontology annotations
Source: UniProt-GOA
Evidence codes: ISS sequence or structural similarity

mitochondrial inner membrane (cellular component, GO:0005743)
- MT-CYB (Cytochrome b): located in, ISS
